Disease: scalp-ear-nipple syndrome
Species: Xenopus laevis
Database: Alliance of Genome Resources disease annotations
Description: An ectodermal dysplasia characterized by cutis aplasia of the scalp, breast anomalies that range from hypothelia or athelia to amastia, and minor anomalies of the external ears that has material basis in heterozygous mutation in the KCTD1 gene on chromosome 18q11.2.
Identifier: DOID:0111550
Synonyms: Finlay-Marks syndrome; hereditary syndrome of lumpy scalp, odd ears and rudimentary nipples; SENS; SEN syndrome
Parent terms: is a autosomal dominant disease; is a hypospadias; is a ectodermal dysplasia; is a Muscle Hypotonia
Evidence codes: IEA electronic annotation

Associated genes (2):
- kctd1.L (potassium channel tetramerization domain containing 1 L homeolog): implicated via orthology, IEA based on KCTD1 (Hsa)
- kctd1.S (potassium channel tetramerization domain containing 1 S homeolog): implicated via orthology, IEA based on KCTD1 (Hsa)
